# narcolepsy

Organism: Homo sapiens
Source: Harmonizome dataset DISEASES Experimental Gene-Disease Association Evidence Scores
Set type: disease
Association: gene-disease associations by integrating evidence from experimental studies
Measurement: genetic association by data aggregation from genome-wide association and other genetic association studies

A sleep disorder that involves an excessive urge to sleep at inappropriate times, such as while at work. (Human Disease Ontology, DOID_8986)

Genes (14):
TRAC, HLA-DQA2, GRM3, CHKB, OPN3, KMO, DENND1B, C1orf53, BTRC, TMEM182, OR6C3, CDH13, PBX3, CDH6
